proton transmembrane transporter activity
Saccharomyces cerevisiae S288C, Gene Ontology annotations

Enables the transfer of a proton from one side of a membrane to the other.

Identifier: GO:0015078
Synonyms: hydrogen ion transmembrane transporter activity; proton transporter activity
Parent terms: is a monoatomic cation transmembrane transporter activity
Child terms with annotated genes: cytochrome-c oxidase activity (16); quinol-cytochrome-c reductase activity (10); P-type proton-exporting transporter activity (3); proton channel activity (17); solute:proton symporter activity (34); proton-transporting ATPase activity, rotational mechanism (22); metal cation:proton antiporter activity (6)
Aspect: molecular function
Evidence codes: IEA electronic annotation; ISA sequence alignment; TAS traceable author statement

Genes annotated directly (2):
- GEX2 (glutathione exchanger): enables, ISA PMID:21490148
- VMA3 (H(+)-transporting V0 sector ATPase subunit c): enables, TAS PMID:12482875; IEA

Genes annotated directly: enables, IEA (11):
VMA16 VMA11 ATP18 ATP20 ATP8 OLI1 VMA5 ATP7 TIM11 ATP4 ATP6

Further genes annotated to more specific terms (92):
AI2, AI3, AI4, AI5_ALPHA, ATP1, ATP14, ATP15, ATP16, ATP17, ATP19, ATP2, ATP3, ATP5, CIN10, COB, COR1, COX1, COX12, COX13, COX2, COX3, COX4, COX5A, COX5B, COX6,
COX7, COX8, COX9, CYT1, DAL4, GAL2, GDT1, HXT1, HXT10, HXT11, HXT13, HXT14, HXT15, HXT16, HXT17, HXT2, HXT3, HXT4, HXT5, HXT6, HXT7, HXT8, HXT9, ITR1, ITR2,
JEN1, KHA1, MAL11, MAL31, MPH2, MPH3, NHA1, NHX1, PFK1, PFK2, PHO84, PMA1, PMA2, QCR10, QCR2, QCR6, QCR7, QCR8, QCR9, RGT2, RIP1, SMF1, SNF3, STL1, STV1,
UGA4, VCX1, VMA1, VMA10, VMA13, VMA2, VMA4, VMA6, VMA7, VMA8, VMA9, VNX1, VOA1, VPH1, YDL199C, YFL040W, YPR170W-B
